Esophageal Squamous Cell Carcinoma
Homo sapiens, Enrichr library PhenGenI Association 2021

Set type: genes mapped to variants associated with a trait
Resource: https://www.ncbi.nlm.nih.gov/gap/phegeni

Genes (12):
ATP1B2, CDKN2B-AS1, FLACC1, HHLA1, HLA-DQA1, HLA-DRB1, KCNQ3, PDE4D, PLCE1, RUNX1, STING1, XBP1
